Organism: Saccharomyces cerevisiae S288C
Source: Saccharomyces Genome Database phenotype annotations

Genes whose perturbation gives this phenotype (2):
- GCN5 (histone acetyltransferase GCN5): null, classical genetics, increased levels of Set2p relative to wt where there is a reduction upon acid-prompted aging PMID:37796660
- TOR1 (phosphatidylinositol kinase-related protein kinase TOR1): null, classical genetics, levels do not decrease, compared to acetic acid treated wt cells PMID:19137548

Phenotype: protein/peptide accumulation: increased (acetic acid)
Parent terms: is a protein/peptide accumulation: increased
